# Aplasia/Hypoplasia of the middle phalanges of the toes

Organism: Homo sapiens
Source: Human Phenotype Ontology gene annotations

Genes with this phenotype in their diseases (3):
- IHH (Indian hedgehog signaling molecule): brachydactyly type A1 (OMIM:112500)
- NOG (noggin): brachydactyly type B2 (OMIM:611377, frequent); proximal symphalangism 1 (OMIM:185800, occasional)
- RAB23 (RAB23, member RAS oncogene family): RAB23-related Carpenter syndrome (OMIM:201000)

Further genes annotated to more specific terms (5):
- EOGT (EGF domain specific O-linked N-acetylglucosamine transferase)
- ERF (ETS2 repressor factor)
- FIG4 (FIG4 phosphoinositide 5-phosphatase)
- HOXD13 (homeobox D13)
- VAC14 (VAC14 component of PIKFYVE complex)

Identifier: HP:0010194
Synonyms: Absent/small middle bones of toe; Absent/underdeveloped middle bones of toe
Parent terms: is a Aplasia/Hypoplasia of the phalanges of the toes; is a Abnormality of the middle phalanges of the toes
Child terms with annotated genes: Aplasia/Hypoplasia of the proximal phalanx of the hallux (4); Aplasia/Hypoplasia of the middle phalanx of the 3rd toe (2); Aplasia/Hypoplasia of the middle phalanx of the 4th toe (1); Aplasia/Hypoplasia of the middle phalanx of the 5th toe (1)
